Relations of Homo sapiens ANXA10 in MSigDB transcription factor motif sets, through Pathway Commons

ANXA10 has its expression controlled by VSX1.